GO term: positive regulation of gastric mucosal blood circulation
Species: Rattus norvegicus
Database: Gene Ontology annotations
Description: Any process that activates or increases the frequency, rate or extent of gastric mucosal blood circulation.
Identifier: GO:1904346
Synonyms: positive regulation of stomach mucosal blood circulation; up regulation of gastric mucosal blood circulation; up regulation of stomach mucosal blood circulation; up-regulation of gastric mucosal blood circulation; up-regulation of stomach mucosal blood circulation; upregulation of gastric mucosal blood circulation
Parent terms: is a positive regulation of blood circulation; is a regulation of gastric mucosal blood circulation
Regulates: positively regulates gastric mucosal blood circulation
Aspect: biological process
Evidence codes: IDA direct assay; IMP mutant phenotype

Genes annotated directly (3):
- Ptger3 (prostaglandin E receptor 3): involved in, IMP PMID:10807413
- Ghrl (ghrelin and obestatin prepropeptide): involved in, IDA PMID:17033095
- Ptger2 (prostaglandin E receptor 2): involved in, IDA PMID:10807413
